Organism: Mus musculus
Source: TransmiR v3, ChIP-seq

Level 1: binding at a predicted promoter (63):
- mmu-mir-6409
- mmu-mir-34b
- mmu-mir-5627
- mmu-mir-876
- mmu-mir-29c
- mmu-mir-484
- mmu-mir-12191
- mmu-mir-12187
- mmu-mir-350
- mmu-mir-3059
- mmu-mir-8119
- mmu-mir-7a-2
- mmu-mir-5119
- mmu-mir-6975
- mmu-mir-5098
- mmu-mir-3083b
- mmu-mir-6982
- mmu-mir-5104b
- mmu-mir-9768
- mmu-mir-3089
- mmu-mir-138-2
- mmu-mir-93
- mmu-mir-146b
- mmu-mir-3971
- mmu-mir-29b-2
- mmu-mir-1946b
- mmu-mir-106b
- mmu-mir-330
- mmu-mir-873a
- mmu-mir-7220
- mmu-mir-9b-3
- mmu-mir-6986
- mmu-mir-6344
- mmu-mir-138-1
- mmu-mir-135b
- mmu-mir-770
- mmu-mir-339
- mmu-mir-7032
- mmu-mir-1906-1
- mmu-mir-1936
- mmu-mir-8094
- mmu-mir-5110
- mmu-mir-34c
- mmu-mir-3968
- mmu-mir-3084-2
- mmu-mir-12196
- mmu-mir-8111
- mmu-mir-7687
- mmu-mir-7578
- mmu-mir-695
- mmu-mir-5103
- mmu-mir-1941
- mmu-mir-25
- mmu-mir-7085
- mmu-mir-12181
- mmu-mir-101c
- mmu-mir-8105
- mmu-mir-26b
- mmu-mir-7655
- mmu-mir-6370
- mmu-mir-7019
- mmu-mir-702
- mmu-mir-3473d

Level 2: binding at a promoter supported by high-throughput data (75):
- mmu-mir-8098
- mmu-mir-7026
- mmu-mir-6960
- mmu-mir-148b
- mmu-mir-6389
- mmu-mir-6943
- mmu-mir-7059
- mmu-mir-3535
- mmu-mir-5114
- mmu-mir-7073
- mmu-mir-6947
- mmu-mir-6979
- mmu-mir-7017
- mmu-mir-1843b
- mmu-mir-6916
- mmu-mir-6541
- mmu-mir-7027
- mmu-mir-9769
- mmu-mir-6984
- mmu-mir-1191a
- mmu-mir-7652
- mmu-mir-188
- mmu-mir-5121
- mmu-mir-6990
- mmu-mir-5133
- mmu-mir-1960
- mmu-mir-7674
- mmu-mir-6967-1
- mmu-mir-1947
- mmu-mir-7074
- mmu-mir-3572
- mmu-mir-6958
- mmu-mir-7036b
- mmu-mir-362
- mmu-mir-1198
- mmu-mir-6396
- mmu-mir-219b
- mmu-mir-181a-1
- mmu-mir-7016
- mmu-mir-423
- mmu-mir-501
- mmu-mir-7081
- mmu-mir-128-1
- mmu-mir-6905
- mmu-mir-7008
- mmu-mir-1839
- mmu-mir-7069
- mmu-mir-3068
- mmu-mir-6359
- mmu-mir-677
- mmu-mir-301a
- mmu-mir-384
- mmu-mir-22
- mmu-mir-7060
- mmu-mir-686
- mmu-mir-181b-1
- mmu-mir-7b
- mmu-mir-6987
- mmu-mir-30d
- mmu-mir-7038
- mmu-mir-7054
- mmu-mir-532
- mmu-mir-7237
- mmu-mir-5622
- mmu-mir-6938
- mmu-mir-3084-1
- mmu-mir-500
- mmu-mir-7009
- mmu-mir-6967-2
- mmu-mir-3101
- mmu-mir-7646
- mmu-mir-210
- mmu-mir-7024
- mmu-mir-325
- mmu-mir-7084

Transcription factor: Vsx2 (visual system homeobox 2)
